Organism: Homo sapiens
Source: miEAA, miRWalk Organs mature

microRNAs (6):
- hsa-miR-155-5p
- hsa-miR-19a-3p
- hsa-miR-216a-5p
- hsa-miR-217-5p
- hsa-miR-409-3p
- hsa-miR-519c-3p

microRNA set: Umbilical Veins
